Organism: Homo sapiens
Source: Harmonizome dataset HPO Gene-Disease Associations
Set type: phenotype
Association: gene-phenotype associations by mapping disease genes to disease phenotypes
Measurement: association by data aggregation

Genes (200):
ABCB7, ABCD1, ACSL4, AFF2, AIFM1, ALAS2, ALG13, AMELX, AMER1, ANOS1, AP1S2, AR, ARAF, ARHGEF6, ARHGEF9, ARSL, ARX, ATP2B3, ATP6AP2, ATP7A, ATRX, AVPR2, BCAP31, BCOR, BRWD3,
BTK, CACNA1F, CASK, CD40LG, CDKL5, CDR1, CFP, CHM, CHRDL1, CLCN5, CLIC2, COL4A5, COL4A6, COX7B, CSF2RA, CUL4B, CYBB, DCX, DKC1, DLG3, DMD, EBP, EDA, EFNB1, ELK1,
EMD, F8, F9, FANCB, FGD1, FGF16, FHL1, FLNA, FMR1, FOXO4, FOXP3, FOXRED1, FRMD7, FTSJ1, GABRA3, GATA1, GDI1, GJB1, GK, GLA, GPC3, GPR143, GPR179, GRIA3, GRPR,
HCCS, HCFC1, HDAC6, HDAC8, HMGB3, HPRT1, HSD17B10, HUWE1, IDS, IGBP1, IGSF1, IKBKG, IL1RAPL1, IL2RG, IQSEC2, KDM5C, KDM6A, L1CAM, LAMP2, LMNA, MAGT1, MAMLD1, MAOA, MAOB, MBTPS2,
MCF2, MECP2, MED12, MID1, MITF, MTM1, NAA10, NDP, NDUFA1, NDUFA11, NDUFAF1, NDUFAF2, NDUFAF3, NDUFAF4, NDUFAF5, NDUFB3, NDUFB9, NDUFS1, NDUFS2, NDUFS3, NDUFS4, NDUFS6, NDUFV1, NDUFV2, NEXMIF,
NHS, NLGN4X, NR0B1, NSDHL, NUBPL, NYX, OCRL, OFD1, OPHN1, OPN1LW, OPN1MW, OTC, PAK3, PCDH19, PDHA1, PDK3, PFKFB1, PGK1, PHEX, PHF6, PHKA1, PHKA2, PIGA, PLP1, PLS3,
POLA1, PORCN, POU3F4, PQBP1, PRPS1, RAB39B, RAB40AL, RBM10, RENBP, RPGR, RPS4X, RPS6KA3, RS1, S100G, SAT1, SERPINA7, SH2D1A, SHOX, SLC10A3, SLC16A2, SLC35A2, SLC6A8, SLC9A6, SMC1A, SMPX,
SMS, SOX3, STS, SYN1, SYP, TAF1, TAFAZZIN, TBX22, TIMM8A, TRAPPC2, TSPAN7, TYR, UBA1, UBE2A, UPF3B, WAS, WDR45, XIAP, ZC4H2, ZDHHC15, ZDHHC9, ZFX, ZIC3, ZNF711, ZNF81

Gene set: x-linked inheritance
A mode of inheritance that is observed for traits related to a gene encoded on the X chromosome. (Human Phenotype Ontology, HP_0001417)
Link: http://compbio.charite.de/hpoweb/showterm?id=HP:0001417
